IL9 (Homo sapiens): relations recorded in MSigDB transcription factor motif sets

IL9 has its expression controlled by ATF3; HSF1; IRF1; JUN; STAT5A.